endometriosis of pelvic peritoneum
Homo sapiens, Alliance of Genome Resources disease annotations

A female reproductive system disease characterized by the growth of endometrial tissue that is located in the pelvic peritoneum.

Identifier: DOID:11429
Parent terms: is a endometriosis
Evidence codes: IEP expression pattern

Associated genes (1):
- CD68 (CD68 molecule): marker, IEP PMID:19136478
